Organism: Homo sapiens
Source: Harmonizome dataset HMDB Metabolites of Enzymes
Set type: metabolite
Association: protein-metabolite associations by manual literature curation
Measurement: association by literature curation

Genes (42):
ABHD4, ATP10A, ATP10B, ATP10D, ATP11A, ATP11B, ATP11C, ATP8A1, ATP8A2, ATP8B1, ATP8B2, ATP8B3, ATP8B4, ATP9A, CEPT1, NAPEPLD, PEBP1, PEBP4, PEMT, PISD, PLA2G10, PLA2G12B, PLA2G1B, PLA2G2D, PLA2G2E,
PLA2G2F, PLA2G3, PLA2G4A, PLA2G4B, PLA2G5, PLA2G6, PLD1, PLD2, PLD3, PLD4, PLSCR1, PLSCR2, PLSCR3, PLSCR4, PLSCR5, PLTP, SELENOI

Set: PE(24:0/14:0)
Link: http://www.hmdb.ca/metabolites/HMDB09712
